Disease: Calf muscle pseudohypertrophy
Species: Homo sapiens
Database: DisGeNET, all sources
UMLS: C1839666
Class: Finding

Score 0.1 to 0.3 (17):
CAV3, DAG1, DMD, MYH7, PPARG, SGCA, SGCB, SGCG, POMT1, TRIM32, GMPPB, POMT2, POMGNT1, FKRP, POMK, ANO5, CRPPA
